mitochondrial inner membrane peptidase complex
Drosophila melanogaster, Gene Ontology annotations

Protease complex of the mitochondrial inner membrane, consisting of at least two subunits, involved in processing of both nuclear- and mitochondrially-encoded proteins targeted to the intermembrane space.

Identifier: GO:0042720
Synonyms: mitochondrion inner membrane peptidase complex
Parent terms: is a inner mitochondrial membrane protein complex; is a serine-type endopeptidase complex
Aspect: cellular component
Evidence codes: IBA biological aspect of ancestor; IEA electronic annotation; ISS sequence or structural similarity; NAS non-traceable author statement

Genes annotated directly (2):
- CG9240 (uncharacterized protein): part of, NAS PMID:12191769; ISS; IBA
- CG11110 (uncharacterized protein): part of, NAS PMID:12191769; IEA; IBA
